Regulator (lncRNA or gene): SIRT1-AS (SIRT1 antisense RNA)
Species: Homo sapiens
Database: LncTarD

Targets, other relation (1):
- SIRT1 (sirtuin 1): Hepatocellular carcinoma, interact with mRNA;mutation(622U>C), cell proliferation(+); PMID 26324025
